Organism: Drosophila melanogaster
Source: Alliance of Genome Resources disease annotations
Evidence codes: IEA electronic annotation

Associated genes (1):
- Dredd (Death related ced-3/Nedd2-like caspase): implicated via orthology, IEA based on CASP10 (Hsa)

Disease: autoimmune lymphoproliferative syndrome type 2A
An autoimmune lymphoproliferative syndrome that has material basis in mutation in the CASP10 gene.
Identifier: DOID:0110115
Synonyms: ALPS2; ALPS2A; autoimmune lymphoproliferative syndrome type II; autoimmune lymphoproliferative syndrome type IIA
Parent terms: is a autosomal dominant disease; is a autoimmune lymphoproliferative syndrome
